Organism: Bos taurus
Source: Gene Ontology annotations
Aspect: biological process
Evidence codes: IEA electronic annotation

Genes annotated directly: involved in, IEA (6):
- SLC35A1 (solute carrier family 35 member A1)
- SLC35A2 (solute carrier family 35 member A2)
- SLC35A3 (solute carrier family 35 member A3)
- SLC35A4 (solute carrier family 35 member A4)
- SLC35A5 (solute carrier family 35 member A5)
- SLC35D1 (solute carrier family 35 member D1)

Further genes annotated to more specific terms (4):
- SLC35B4 (solute carrier family 35 member B4)
- SLC35H1 (solute carrier family 35 member H1)
- SLC35B1 (solute carrier family 35 member B1)
- SLC35D3 (solute carrier family 35 member D3)

GO term: pyrimidine nucleotide-sugar transmembrane transport
The process in which a pyrimidine nucleotide-sugar is transported across a membrane. Pyrimidine nucleotide-sugars are pyrimidine nucleotides in glycosidic linkage with a monosaccharide or monosaccharide derivative.
Identifier: GO:0090481
Synonyms: pyrimidine nucleotide-sugar membrane transport
Parent terms: is a nucleotide-sugar transmembrane transport
Child terms with annotated genes: CMP-N-acetylneuraminate transmembrane transport (1); UDP-glucose transmembrane transport (3); UDP-glucuronate transmembrane transport (1); UDP-N-acetylgalactosamine transmembrane transport (1); UDP-xylose transmembrane transport (1); UDP-galactose transmembrane transport (3); UDP-N-acetylglucosamine transmembrane transport (3)
